Organism: Drosophila melanogaster
Source: Alliance of Genome Resources disease annotations
Evidence codes: IEA electronic annotation

Associated genes (6):
- CG3565 (uncharacterized protein): implicated via orthology, IEA based on CLXN (Hsa)
- sowi (solwind): implicated via orthology, IEA based on CLXN (Hsa)
- sunz (sungrazer): implicated via orthology, IEA based on CLXN (Hsa)
- CG2256 (uncharacterized protein): implicated via orthology, IEA based on CLXN (Hsa)
- d-cup (davis-cup): implicated via orthology, IEA based on CLXN (Hsa)
- CG15177 (uncharacterized protein): implicated via orthology, IEA based on CLXN (Hsa)

Disease: primary ciliary dyskinesia 53
A primary ciliary dyskinesia characterized by randomization of the left-right body asymmetry and respiratory symptoms that has material basis in homozygous mutation in the CLXN gene on chromosome 8q11.
Identifier: DOID:0070766
Synonyms: CILD53
Parent terms: is a autosomal recessive disease; is a primary ciliary dyskinesia
